Compound: PT-103
Species: Homo sapiens
Database: Probes & Drugs

Targets (7):
- ALDH1A1 (aldehyde dehydrogenase 1 family member A1): biochemical pActivity 5.0
- ERVW-4 (endogenous retrovirus group W member 4): biochemical pActivity 7.52
- LMNA (lamin A/C): biochemical pActivity 5.25
- PKM (pyruvate kinase M1/2): biochemical pActivity 5.25
- RAB9A (RAB9A, member RAS oncogene family): biochemical pActivity 5.25
- RORC (RAR related orphan receptor C): biochemical pActivity 5.8
- SMN1 (survival of motor neuron 1, telomeric): biochemical pActivity 4.6
